# periventricular stratum of r6BM

Organism: Mus musculus
Source: Enrichr library Allen Brain Atlas
Set type: genes expressed above or below the brain average in a brain structure
Resource: http://www.brain-map.org/

Up-regulated or higher (301):
Abcc2, Abcd3, Abhd2, Abtb1, Acad8, Ace, Adamts10, Adamts6, Adap2, Aldh7a1, Aldoc, Allc, Als2, Amigo3, Ankrd34b, Ap3s2, Apcs, Aqp1, Armcx5, Asb14, Asnsd1, Atg9b, Atp5mc1, Atp8a2, Avl9,
Bivm, Bloc1s1, Blvra, Bmpr1b, Bola1, C18ORF54, C4ORF17, C4ORF51, Ccdc106, Ccdc38, Ccdc61, Ccnl1, Cd274, Cdc42bpg, Cdkn2b, Cflar, Cgnl1, Chlsn, Cib3, Cimap1a, Cldn2, Cldn23, Clec4d, Cnmd, Col13a1,
Coq9, Corin, Crat, Cspg4, Csrp2, Cstb, Ctrl, Cxcl3, Cyp20a1, Dcaf11, Dcaf4, Dennd3, Dgat1, Dgkq, Dhtkd1, Dhx29, Dmbx1, Dnajb7, Dnajc5b, Dnajc5g, Dnhd1, Dok7, Drc10, Dsc2, Dstn,
DUSP13, Dydc2, Ebf2, Efs, Eif2a, Elf4, Elovl7, Eps15l1, Esrrb, Etnk2, Fads1, Fam120b, Fam124b, Fam3b, Fan1, Fggy, Fmo5, Folr1, Foxa3, Foxd1, Frem1, Frrs1, Frs3, Fut4, Fxyd3,
Fzd4, Gabra6, Galr2, Gas2l1, Gfra3, Gfral, Ghrh, Gmeb2, Gng5, Gpr141, Gramd2b, Greb1l, Grem2, Grik4, H1f8, Hcrtr2, Hlx, Ifne, Igf1, Igfbp3, Il7r, Inmt, Irf7, Itga11, Itprip,
Kcnj8, Kcnk7, Kcnk9, Kif13b, Kifc3, Kl, Klc4, Klhl25, Klhl32, Krt18, Krt84, Lama1, Lama5, Lamb1, Lamc3, Lat, Ldhd, Lgals3bp, Limd1, Lnx1, LOC100129924, Lonp2, Lrat, Lrrc8a, Mab21l2,
Map2k3, Mapk12, Mapk15, Mast4, Mbtps2, Mcf2, Med8, Mfsd12, Micos10, Mip, Mix23, Mkks, Mlf1, Mmut, Mocs2, Mov10l1, Musk, Myh7, Myl12b, Ncoa4, Ndp, Nhs, Ninl, Nlrc4, Nme5,
Nobox, Nox1, Npbwr1, Npc2, Nrbp1, Nup210, Nxn, Oca2, Olfml1, Otor, Otp, Parvb, Pbld1, Pbx1, Pcnx3, Pcolce2, Pcsk4, Pdcd6, Pdcl, Pde6b, Pdgfrb, Pdss2, Pdzd7, Pdzk1, Pgpep1l,
Pkhd1l1, Pknox1, Pnma3, Pnma5, Pou2af1, Pou2af3, Prdm14, Prelp, Prpf4, Prps2, Ptger1, Ptgr2, Ptpn18, Ptprc, Pyroxd2, Qrich2, Rab9, Rag2, Raver1, Rbpms2, Rem1, Rgs5, Rida, Rnf166, Rrm1,
Rtl5, Runx1, Sacm1l, Scrib, Sdr39u1, Sema3a, Sema3b, Senp5, Serpinf1, Shox2, Skp2, Slc15a4, Slc16a5, Slc24a5, Slc25a31, Slc2a2, Slc31a1, Slc35a3, Slco1c1, Smg6, Smpdl3a, Snapc1, Snapc2, Sncg, Snrnp35,
Snx22, Snx6, Sod3, Sox18, Spmap2, Srd5a3, Srsf9, Stil, Sulf1, Suox, Syce3, Sycp2, Syn3, Syt4, TAS2R7, TAZ, Tbc1d9, Terb1, Thtpa, Thumpd2, Tle2, Tmc4, Tmc7, Tmco1, Tmem237,
Tmem41b, Tmem72, Tns2, Tom1l1, Top3b, Trat1, Trip11, Tshb, Tshz2, Tssc4, Ttc12, Ttc34, Ttr, Tubgcp6, Ube2d2a, Ube2v2, Ubqln3, Ucn, Utp15, Vcam1, Xcl1, Zc3h12c, Zfp507, Zfp69, Zfx,
ZNF616

Down-regulated or lower (300):
Aadac, Adam12, Agxt, Aldh3a2, Alx4, Angel1, Ankrd53, Apoc4, Araf, Arhgdib, Armc5, Armcx3, Atf7ip, Atp23, Atxn1, Aup1, B3galnt1, Banp, Baz1b, Bet1l, Bmp15, Brdt, Brox, Bsnd, Btg3,
C10ORF32, C10ORF90, C11ORF49, C16ORF70, C1rl, C21ORF2, C2ORF49, C6ORF15, C9ORF152, Calhm2, Cbx2, Ccdc17, Ccdc9, Ccnc, Cd2, Cd5, Cd7, Cdc42ep5, Cdca3, Cdca5, Cdhr5, Cdx1, Cep290, Ces5a, Chac2,
Chchd6, Chd3, CHST6, Chtf8, Cidec, Cirbp, Clip1, Cnga2, Col18a1, Coro1a, Cpt1b, Crlf1, Cryz, Csn3, Ctps2, Cxcl17, CYP3A5, Cyria, Dapk2, Dcbld1, Dclre1b, Dctn2, Dctn5, Ddah1, Ddx46,
Derl1, Dgat2, Dgkk, Dhfr, Dhx32, Dimt1, Dppa5a, Dtx2, Dvl2, Edn2, Eif3m, Eif4ebp1, Emp3, Epc2, Epm2aip1, Epx, Etv1, F2rl1, Fam110a, Fam133b, Fam167b, Fam20a, Fam32a, Fam89a, Fancb,
Fbxl20, Fbxl8, Fcmr, Fcna, Fgd6, Fgg, Fndc7, Frmd6, Ftsj1, FUT10, Fzd1, Gatd1, Gdf6, Gga1, Gimap6, Glrx2, Gp9, Gpr155, Gpr156, Gpr26, Gpr4, Guca2a, Gucy2c, Has2, Hebp1,
HIST2H2BF, Hs3st3a1, Hsd17b4, Htra3, Icos, Ido2, Igfbp1, Igsf6, Il12a, Itgal, Kbtbd4, Kcns2, Kif2c, Klk5, Kras, Krt80, Larp4b, Lect2, Lhfpl4, Litaf, LOC728637, Lrg1, Lrit1, Lrrc2, Lrrc3b,
Lrrc40, Lrrc42, Luc7l, Mageh1, Mak16, Mboat2, Mccc2, Mcoln2, Med13l, Med30, Mef2d, Megf6, Mex3c, Mical1, Mis12, Mmp13, Mgat1, Morc1, Mprip, Mri1, Mrpl36, Msc, Myl6b, Mynn, Nmi,
Myoz1, Naa35, Nags, Nans, Necap2, Nnmt, Nop16, Nrap, Nudt13, Nxnl1, Or1q1, OR2T8, Or5a1, Or6f1, OR7C2, Osbpl10, Padi6, Pah, Papss1, Paqr3, Pard3b, Pawr, Pck2, Pde8b, Pdia5,
Pdzd8, Pex6, Pex7, Pfas, Phf23, Phtf2, Piga, Pik3cg, Pla2g3, Plekhf1, Plxnc1, Pola1, Pole2, Polr1g, Ppif, Ppp1r3c, Prnd, Prr23a1, Prr5, Prrc1, Prss46, Psmc3ip, Tep1, Pth2r, Ptk2,
Pum1, Qpct, Rab27b, Rarres1, Rasa3, Rassf10, Rbm28, Rbm8a, Rgs9, Rnase10, Zfp36, Rpap2, Rptn, Rsph6a, Rxfp3, S100g, Sds, Scamp4, Scly, Scn5a, Sdhc, Senp1, Serinc4, Sfxn2, Sh3tc2,
Sil1, Sirpb1a, Six2, Slc10a2, Slc19a3, Slc23a1, Slc33a2, Slc36a2, Slc3a1, Slc52a2, Smc2, Smyd1, Snrnp70, Sobp, Spata4, Spint1, Ssx2ip, St6galnac1, St8sia6, Stk26, Svbp, Syngr4, Tagap, Tbc1d10a, Tert,
Tex28, Tgm4, Thbs1, Tlcd4, Tm9sf1, Tmem116, Tmem144, Tmem150a, Tmem213, Tpk1, Traf1, Twf1, U2af2, Ung, Usp30, Vamp4, Vps8, Wdr64, Yipf4, Yipf5, Zc3h10, Zfp638, ZNF286A, ZNF408, Zscan20
